# B.ara

Organism: Caenorhabditis elegans
Source: WormBase anatomy annotations

post-embryonic cell of pedigree B.ara

Genes expressed here (1):
- lin-29 (C2H2-type domain-containing protein;Zinc finger transcription factor lin-29): WBPaper00003403

Identifier: WBbt:0007060
Parent terms: is a post-embryonic cell
